# Pou2f1 (POU domain, class 2, transcription factor 1) (part 3 of 3)

Organism: Mus musculus
Source: UniBind robust binding sites
Method: ChIP-seq peaks with a well-placed motif match, within 1000 bases of a transcription start site; from most of the collection's experiments

Genes with a site, most supported first, continued:
Gm20421, Pank4, Pex10, Prkcz, Cfap74, Gnb1, Slc35e2, Cdk11b, Gm16023, Mib2, Fndc10, Ssu72, Tmem240, 1500002C15Rik, Atad3a, Atad3aos, Vwa1, Ccnl2, Dvl1, Acap3, Pusl1, Gm16008, Agrn, AW011738, Noc2l,
Fam133b, Gm43017, Pex1, Rbm48, Gtpbp10, Sri, Rundc3b, Crot, ENSMUSG00000099209, Gm37153, Tmem243, Dmtf1, Gm29254, Phtf2, Tmem60, Ptpn12, Gm18830, Gsap, Gm43215, Fam185a, Ccdc146, Pmpcb, Psmc2, Dnajc2, Orc5,
6030443J06Rik, ENSMUSG00000106269, 5031425E22Rik, Srpk2, ENSMUSG00000105987, Pus7, Rint1, Tomm7, Klhl7, Nup42, Cdk5, Fastk, Agap3, ENSMUSG00000104190, Abcf2, Rheb, Galnt11, ENSMUSG00000054116, Kmt2c, 1700096K18Rik, Xrcc2, Actr3b, Paxip1, Insig1, Gm26608,
Rnf32, Lmbr1, ENSMUSG00000097561, Ube3c, Dnajb6, ENSMUSG00000053121, Il6, Tyms, Selenoi, ENSMUSG00000085099, Slc35f6, Mir5625, Cenpa, Tmem214, Cgref1, Preb, Slc5a6, Atraid, Cad, Gm9924, Zfp513, Ppm1g, Ift172, Zfp512, ENSMUSG00000106950,
Slc4a1ap, Supt7l, Rbks, Babam2, Gm10463, Fosl2, Ppp1cb, Gm43312, Gm43852, Pisd, Ywhah, Ctbp1, Maea, Uvssa, Nkx1-1, Fam53a, ENSMUSG00000097271, Slbp, ENSMUSG00000106834, Nsd2, Nelfa, Nicol1, Mxd4, Zfyve28, Cfap99,
Rnf4, Fam193a, Sh3bp2, Nop14, Grk4, Htt, Rgs12, Trmt44, Acox3, Ablim2, Grpel1, 2210406O10Rik, Tada2b, Cfap184, Tbc1d14, D5Ertd579e, Bloc1s4, Gm43701, Wfs1, Stx18, Tmem128, Slc2a9, Wdr1, Zfp518b, Rab28,
Bod1l, Cpeb2, Fbxl5, Gm43182, Gm42555, Gm43184, Gm43183, Tapt1, Gm42984, Qdpr, Lap3, Med28, Lcorl, ENSMUSG00000105459, ENSMUSG00000029089, Dhx15, 9230114K14Rik, Pi4k2b, Zcchc4, Stim2, Arap2, Rell1, Pgm2, Tbc1d1, Klf3,
ENSMUSG00000106205, Tmem156, Klhl5, Wdr19, Rfc1, Lias, Rpl9, Ugdh, Smim14, Gm43552, ENSMUSG00000107195, Ube2k, Pds5a, N4bp2, Rhoh, Gm43769, ENSMUSG00000106768, Tmem33, Gm40314, Slc30a9, Guf1, ENSMUSG00000107291, Commd8, Atp10d, Nfxl1,
Nipal1, Gm43717, Txk, Gm43499, Ociad1, Dcun1d4, Sgcb, Gm43799, Usp46, Scfd2, Fip1l1, Srd5a3, Tmem165, Clock, Gm7467, Exoc1, Aasdh, Ppat, Paics, Srp72, Spmap2l, Hopx, ENSMUSG00000087541, Rest, Polr2b,
Noa1, Cenpc1, Gm24524, Uba6, Ythdc1, Cox18, Ankrd17, Gm9958, Rchy1, Thap6, G3bp2, Uso1, Naaa, Cxcl10, Nup54, Scarb2, 2010109A12Rik, Ccni, Ccng2, Cnot6l, Mrpl1, Antxr2, Gm42759, ENSMUSG00000089809, Vamp9,
Hnrnpdl, 5430416N02Rik, ENSMUSG00000098711, ENSMUSG00000098793, Gm42690, Lin54, ENSMUSG00000088742, Cops4, ENSMUSG00000087786, Coq2, Mrps18c, Helq, Gm43511, Abraxas1, Gm43514, Gpat3, Arhgap24, Ptpn13, Nudt9, Gm43545, Gbp9, Lrrc8b, ENSMUSG00000105826, Zfp326, ENSMUSG00000099061,
Gm29464, Cdc7, Btbd8, Gm26692, ENSMUSG00000105421, 4930428O21Rik, Rpl5, Dipk1a, Ccdc18, Tmed5, Dr1, Pigg, Gm43081, Atp5me, ENSMUSG00000118523, Tmem175, Gak, Idua, Crlf2, Zfp1007, A430073D23Rik, Gm35315, Gtpbp6, Zfp605, Ankle2,
ENSMUSG00000104970, Pgam5, Fbrsl1, Gm42596, Ddx51, Noc4l, Ep400, Gm15559, Pus1, Ttc28, Pitpnb, ENSMUSG00000099219, Gm27680, Tpst2, Tfip11, Srrd, Hps4, Ficd, Sart3, Iscu, Selplg, Gm17122, Ssh1, Usp30, Alkbh2,
Ung, Mmab, Mvk, Gltp, Tchp, Sppl3, Mlec, Pop5, Coq5, Dynll1, ENSMUSG00000086368, Triap1, Gatc, Cox6a1, ENSMUSG00000107288, Sirt4, ENSMUSG00000096243, ENSMUSG00000094377, Pxn, Rplp0, Bicdl1, Gm14508, Suds3, ENSMUSG00000086047, Gm43637,
Pebp1, Fbxo21, ENSMUSG00000088085, Fbxw8, Spring1, Rnft2, Med13l, Rbm19, Plbd2, Slc8b1, Tpcn1, Drc10, Ddx54, Rita1, Rasal1, Gm15749, Dtx1, Oas3, Gm43069, Oas1c, Oas1b, Ptpn11, Rpl6, Gm26205, Hectd4,
Trafd1, Gm42020, Tmem116, Erp29, Mapkapk5, Adam1a, Gm42878, Acad12, Atxn2, Sh2b3, Tctn1, Pptc7, Gm15842, Vps29, Rad9b, Fam216a, Gpn3, Ift81, Gm10064, P2rx4, Rnf34, Orai1, ENSMUSG00000106555, Gm43412, Tmem120b,
Rhof, AI480526, 4932422M17Rik, Mlxip, Gm15747, Gm42907, Gm15751, Diablo, Vps33a, Clip1, Gm43797, Gm42651, Zcchc8, Denr, Ccdc62, Vps37b, ENSMUSG00000106261, Gm43661, Ogfod2, ENSMUSG00000085433, Arl6ip4, Mphosph9, Mtrfr, Cdk2ap1, Sbno1,
ENSMUSG00000099144, Rilpl2, Snrnp35, Tmed2, Ddx55, Gtf2h3, Eif2b1, Atp6v0a2, Ccdc92, Zfp664, Scarb1, Dhx37, Gm43752, Aacs, Slc15a4, Gm43474, Stx2, Ran, Sfswap, ENSMUSG00000104873, Mmp17, Mrps17, Nipsnap2, Psph, Cct6a,
Sumf2, Chchd2, Chchd2l2, Vkorc1l1, Gusb, Asl, Crcp, Tpst1, Kctd7, Rabgef1, Tmem248, Gm6598, Sbds, Tyw1, Castor2, Gm15627, Rcc1l, B230377A18Rik, Gtf2ird2, Gtf2i, Rfc2, ENSMUSG00000072573, Mettl27, 9030607J07Rik, Abhd11,
Bud23, Dnajc30, Mlxipl, Pom121, Hip1, Tmem120a, Styxl1, Mdh2, Ywhag, Ssc4d, Dtx2, Rasa4, Lrwd1, Alkbh4, Orai2, Prkrip1, Plod3, Znhit1, Vgf, Srrt, Slc12a9, Gm43012, ENSMUSG00000106237, Epo, Gnb2,
ENSMUSG00000090873, Mospd3, ENSMUSG00000105408, ENSMUSG00000029720, Fbxo24, Lrch4, Spacdr, Ppp1r35, Pilrb1, ENSMUSG00000106478, Zkscan1, Zscan21, Zfp113, Ap4m1, Mcm7, Mblac1, Gpc2, Stag3, Gm43720, Zfp68, Gm42815, Fam20c, Dnaaf5, ENSMUSG00000086873, Sun1,
ENSMUSG00000106127, Get4, Cox19, Chlsn, Zfand2a, Gm42424, Micall2, Mafk, Snx8, Eif3b, Lfng, Gm43703, Ttyh3, Iqce, Brat1, Amz1, Card11, Ap5z1, Wipi2, Tnrc18, Fbxl18, Spdye4b, Rbak, Zfp316, BC030343,
Zdhhc4, ENSMUSG00000089889, Kdelr2, Gm20635, Daglb, Rac1, Fam220a, Smim10l3, Cyth3, Usp42, Aimp2, ENSMUSG00000079109, Lmtk2, Tecpr1, Gm43267, Bri3, Arpc1a, Arpc1b, Pdap1, Bud31, Ptcd1, Cpsf4, Zkscan14, Zfp655, Rnf6,
Cdk8, Usp12, ENSMUSG00000104845, Rpl21, Gtf3a, Lnx2, Polr1d, Pan3, Pomp, Slc46a3, Slc7a1, Ubl3, ENSMUSG00000106899, Katnal1, Gm15409, ENSMUSG00000108207, Hmgb1, ENSMUSG00000107271, Gm20488, Hsph1, 4930500F04Rik, Brca2, ENSMUSG00000107387, Rfc3, Vps50,
Bet1, Casd1, Pon2, Slc25a13, Sdhaf3, Gm26774, Asns, C1galt1, Gm43961, Rpa3, Umad1, Gm45062, Tmem106b, Samtor, Smim30, 1110019D14Rik, Tes, Gm15473, St7, Gm42852, Lsm8, ENSMUSG00000106874, Ing3, Fam3c, Ndufa5,
Asb15, Gm42856, Pot1a, ENSMUSG00000043340, Gm42547, Zfp800, Gcc1, Arf5, Snd1, Rbm28, Impdh1, Hilpda, Calu, Ccdc136, ENSMUSG00000092956, Atp6v1f, Irf5, Tnpo3, Ahcyl2, Smkr-ps, Ube2h, 1700095J07Rik, Zc3hc1, Klhdc10, Tmem209,
Ssmem1, Copg2, ENSMUSG00000085321, Lncpint, Lrguk, Slc35b4, Bpgm, Agbl3, Cyren, Wdr91, Cnot4, Nup205, Mtpn, Creb3l2, Zc3hav1l, Zc3hav1, Ubn2, Luc7l2, Klrg2, Kdm7a, Gm49041, Slc37a3, Ndufb2, Gm16272, Braf,
Agk, Dennd11, Ssbp1, Trbv1, Gm38276, Trbd1, Trbj2-1, Trbd2, Trbj2-7, Trbj2-6, Casp2, Tpk1, Cul1, ENSMUSG00000052241, Gm25283, Rny1, Zfp786, Zfp398, Zfp212, Zfp783, Zfp777, Lrrc61, Repin1, Gm44965, AI854703,
ENSMUSG00000044867, Gimap3, Malsu1, Tra2a, Ccdc126, Fam221a, Osbpl3, Cycs, 5430402O13Rik, Hnrnpa2b1, Cbx3, Snx10, Skap2, Gm44077, Hoxa1, Hotairm1, ENSMUSG00000098537, Hoxa4, Hoxa3, Gm28308, Hibadh, Tax1bp1, Gm43966, Creb5, Mturn,
Gm28402, Znrf2, Ggct, Kbtbd2, ENSMUSG00000108080, Ppm1k, Herc6, Pyurf, Lancl2, Vopp1, Herc3, Mad2l1, Gm42889, Rpia, Rmnd5a, Rnf103, Polr1a, Ptcd3, St3gal5, Usp39, Rnf181, Vamp8, Ggcx, Mat2a, Particl,
Tgoln1, Tcf7l1, Kcmf1, Dnah6, Suclg1, Gcfc2, Pole4, Hk2, Aup1, Htra2, Pcgf1, ENSMUSG00000079511, Ccdc142, Mogs, Ino80b, 1700003E16Rik, Wdr54, Dctn1, Bola3, ENSMUSG00000108780, Dguok, Stambp, Nagk, Paip2b, Gm44012,
Exoc6b, Egr4, Alms1, Nat8f4, Dusp11, 4930553P18Rik, Timcc, Snrpg, Pcyox1, Tia1, C87436, Mxd1, Snrnp27, Gmcl1, Gm44036, Anxa4, Gfpt1, Isy1, Hmces, Gm26636, Rab7, Rpn1, Sec61a1, Gm44430, Mcm2,
Chchd6, Txnrd3, Zxdc, Slc41a3, ENSMUSG00000097693, 1810044D09Rik, Xpc, Lsm3, ENSMUSG00000108574, Ccdc174, Gm44712, Nr2c2, Slc25a26, Lrig1, Kbtbd8, ENSMUSG00000085413, Eogt, Gm44065, Tmf1, Arl6ip5, Gm44045, Rybp, Trnt1, Crbn, Sumf1,
Bhlhe40, 0610040F04Rik, Arl8b, Rad18, Srgap3, Gm44081, Setd5, Gt(ROSA)26Sor, Mtmr14, Brpf1, Gm43935, Rpusd3, Creld1, Emc3, Fancd2, Brk1, Gm44199, Irak2, Tatdn2, Atg7, Gm44331, Vgll4, Tsen2, Raf1, ENSMUSG00000107994,
Tmem40, Cand2, Mbd4, Ift122, H1f8, Plxnd1, Tmcc1, Washc2, 9530062K07Rik, Marchf8, Gm44957, Zfp637, Zfp239, Hnrnpf, Gm43863, Fxyd4, Csgalnact2, Bms1, Zfp248, Adipor2, Fbxl14, Erc1, Rad52, ENSMUSG00000097831, Wnk1,
ENSMUSG00000093409, Atp6v1e1, Bcl2l13, Pex26, M6pr, Phc1, Gm5112, Necap1, Pex5, Lpcat3, Phb2, Emg1, Atn1, Gm45234, Lrrc23, Ptms, ENSMUSG00000055818, Mlf2, Cops7a, Zfp384, Ing4, Gm44597, Chd4, Nop2, Iffo1,
Gapdh, Mrpl51, Ncapd2, 4930417O13Rik, ENSMUSG00000101191, Rad51ap1, Ferry3, Tigar, Ccnd2, Parp11, ENSMUSG00000056771, Tulp3, Gm26770, Foxm1, Rhno1, Itfg2, Fkbp4, Gm10069, Clec2i, Clec2d, Cd69, Olr1, Magohb, Gm44958, Smim10l1,
Etv6, Gm43982, Bcl2l14, Dusp16, Crebl2, Gpr19, 2810454H06Rik, Lockd, Ddx47, Gprc5a, Emp1, Atf7ip, Gm44140, H2aj, ENSMUSG00000105415, Wbp11, BC049715, Arhgdib, Strap, Dera, Aebp2, Pyroxd1, Recql, Golt1b, Spx,
Cmas, C2cd5, Etnk1, Gm22792, Itpr2, Med21, Stk38l, Ccdc91, ENSMUSG00000072660, Ergic2, 4732416N19Rik, Ipo8, 2610017A05Rik, Etfbkmt, Amn1, Gm21814, Ndufa3, Tfpt, Prpf31, Cnot3, ENSMUSG00000085039, Leng1, Gm15929, Tsen34, Mboat7,
Rps9, Leng8, D030047H15Rik, Rdh13, Ppp1r12c, Gm15873, Gm44877, Ppp6r1, Gm44878, Hspbp1, Kmt5c, Rpl28, Isoc2a, Zfp628, Zfp524, Fiz1, Gm44973, Zfp865, Zfp580, U2af2, Gm45133, Epn1, Zfp444, Zfp667, ENSMUSG00000109080,
Zfp582, Gm16306, Smim17, Zik1, Zfp551, Zfp606, Zfp329, Zfp128, Zscan22, Rps5, Rnf225, 1810019N24Rik, Zfp324, Zfp446, Trim28, Chmp2a, Selenow, Nop53, ENSMUSG00000093249, Napa, Kptn, Bbc3, Sae1, Zc3h4, Gm45508,
Arhgap35, Gm44589, Slc1a5, Prkd2, Dact3, 9330104G04Rik, Calm3, Ppp5c, Hif3a, Ccdc61, Mypop, Irf2bp1, Sympk, Foxa3, Dmwd, Mir3100, Six5, Meiosin, Fbxo46, Qpctl, Snrpd2, Fosb, Gm44698, Polr1g, Ppp1r13l,
Ercc2, Klc3, A930016O22Rik, Mark4, Ppp1r37, Tomm40, Lncob1, Bcam, Gm26600, Pvr, ENSMUSG00000090075, Zfp180, Zfp235, Zfp109, Zfp61, Zfp94, Kcnn4, Smg9, Plaur, Cadm4, Zfp428, Irgq, Gm53033, Xrcc1, Phldb3,
Rps19, Rabac1, Dedd2, ENSMUSG00000108523, Gsk3a, Erf, Cic, Megf8, Lipe, 4732471J01Rik, Dmac2, B3gnt8, Bckdha, Exosc5, B9d2, Ccdc97, Hnrnpul1, Rab4b, Snrpa, Actmap, Itpkc, Coq8b, Numbl, ENSMUSG00000084974, Ltbp4,
Sptbn4, Blvrb, Sertad1, Prx, ENSMUSG00000087371, Hipk4, Akt2, Map3k10, Zfp607b, Zfp607a, Zfp780b, Psmc4, Fbl, ENSMUSG00000109015, Dyrk1b, Eid2, Timm50, Supt5, Rps16, ENSMUSG00000077711, Fbxo27, Fbxo17, Mrps12, Sars2, Lgals7,
Actn4, Map4k1, Eif3k, Rasgrp4, Fam98c, ENSMUSG00000099098, Ggn, Psmd8, Catsperg1, Yif1b, Spint2, Dpf1, Zfp790, Zfp940, Gm26554, Zfp420, Zfp383, Zfp82, Zfp260, Cox7a1, Capns1, Gm26810, Alkbh6, Nfkbid, Hspb6,
Proser3, Mir9769, Psenen, U2af1l4, Gm49396, Kmt2b, Mir3569, Zbtb32, Rbm42, Haus5, Gm21982, Tmem147, Tmem147os, Usf2, Gm17077, ENSMUSG00000097750, Fxyd5, Hpn, Scn1b, Gramd1a, ENSMUSG00000104113, Pdcd2l, Gpi1, Gm12758, ENSMUSG00000086526,
Garre1, Pepd, Cebpg, ENSMUSG00000108333, Gpatch1, Rhpn2, Cep89, Faap24, Ankrd27, Rgs9bp, Dpy19l3, Zfp507, E130304I02Rik, Gm30684, Pop4, Gm28453, Zfp619, Gm33989, AI987944, Gm17102, Zfp788, Nkg7, Gm44818, Ctu1, ENSMUSG00000108783,
1700028J19Rik, 2410002F23Rik, Gm28496, Syt3, Josd2, Gm44646, Pold1, Nr1h2, Akt1s1, Tbc1d17, Mir707, Pnkp, Ptov1, Med25, ENSMUSG00000109198, Ap2a1, ENSMUSG00000109111, Gm15545, Prmt1, Scaf1, Rras, Nosip, Prrg2, Rps11, Rpl13a,
Gm45713, Flt3l, Pih1d1, Aldh16a1, Kash5, Dkkl1, Trpm4, Snrnp70, Gys1, Ruvbl2, Ftl1, ENSMUSG00000110350, Bax, Nucb1, Plekha4, Ppp1r15a, Bcat2, Dbp, Sphk2, Rpl18, ENSMUSG00000003271, ENSMUSG00000109602, Lmtk3, Grwd1, ENSMUSG00000110020,
Kdelr1, Odad1, Gm45442, Nomo1, Sergef, Saal1, Gtf2h1, Hps5, Ldha, Tsg101, Spty2d1, Gm32031, Tmem86a, Gm45474, Gm14377, Nav2, Htatip2, Prmt3, Nipa2, ENSMUSG00000087178, Herc2, Gm34121, Klf13, Mir6416, Mtmr10,
Gm45212, Mphosph10, Mcee, Nsmce3, Snrpa1, Selenos, Gm45081, Chsy1, Adamts17, Lysmd4, 1700112J16Rik, Lrrc28, Pgpep1l, Arrdc4, ENSMUSG00000108427, Mctp2, Gm44686, Chd2, Chaserr, Akap13, ENSMUSG00000087896, AU020206, Klhl25, Det1, ENSMUSG00000108791,
Aen, Isg20, Abhd2, ENSMUSG00000108387, Ticrr, Pex11a, Wdr93, Zfp710, Cib1, Gdpgp1, Ttll13, Ngrn, Rccd1, Unc45a, Fes, Furin, Gm44851, Iqgap1, Wdr73, Pde8a, 3110040N11Rik, Gm45845, Gm45016, Btbd1, Gm10160,
Efl1, Saxo2, Stard5, Gm16638, Tlnrd1, Mesd, Gm49493, Zfand6, 2610206C17Rik, Tmem135, Gm44995, Fzd4, Gm44861, Picalm, 2310010J17Rik, Crebzf, Tmem126a, Gm44907, Tmem126b, Ankrd42, Gm37008, Pcf11, Rab30, ENSMUSG00000074024, Ddias,
Prcp, Nars2, C230038L03Rik, Alg8, Ints4, Clns1a, Rsf1os2, Aqp11, Pak1, Capn5, Acer3, Gm44507, Thap12, ENSMUSG00000086477, Uvrag, Gm45185, Dgat2, Map6, Rps3, Snord15a, Neu3, Xrra1, Spcs2, Rnf169, Pgm2l1,
Gm34821, Ucp2, Rab6a, Mrpl48, Plekhb1, Relt, Arhgef17, Fchsd2, Atg16l2, Arap1, Anapc15, Lamtor1, Tomt, Xntrpc, Rnf121, Xndc1, Pgap2, Nup98, Rhog, Rrm1, Trim21, Trim68, Trim30c, Fhip1b, Gm45885,
Arfip2, ENSMUSG00000089847, Gm45799, Dnhd1, Rrp8, Ilk, Taf10, Tpp1, Mrpl17, Eif3f, Rpl27a, Akip1, Nrip3, Tmem41b, Zfp143, ENSMUSG00000073867, Wee1, Rnf141, Ctr9, Bmal1, Gm45614, Far1, Copb1, Psma1, Cyp2r1,
1110004F10Rik, ENSMUSG00000087621, Snord14a, Rps13, Gm44777, Pik3c2a, ENSMUSG00000108461, Nucb2, Xylt1, Gm45153, Arl6ip1, Gm45155, Coq7, Gde1, Ccp110, Vps35l, ENSMUSG00000108979, Thumpd1, Lyrm1, Dcun1d3, Mosmo, ENSMUSG00000097343, Eef2k, Slc68a2, Cdr2,
ENSMUSG00000053081, Usp31, Cog7, Gm44987, Gga2, Ubfd1, Ears2, Ndufab1, Plk1, ENSMUSG00000086942, Rbbp6, ENSMUSG00000108452, Tnrc6a, Lcmt1, Kdm8, Nsmce1, Il4ra, Katnip, Gtf3c1, Mir7058, Spns1, Rabep2, Sh2b1, Atxn2l, Eif3c,
Gm25579, Cln3, Apobr, Sgf29, 2510046G10Rik, Mapk3, Ppp4c, Ino80e, Hirip3, Taok2, Tmem219, Kctd13, Sez6l2, Asphd1, Cdipt, Cdiptos, Mvp, Prrt2, Maz, Kif22, Cd2bp2, Mylpf, Tbc1d10b, ENSMUSG00000000486, Dctpp1,
Sephs2, Gm44729, ENSMUSG00000108760, Itgal, Zfp747, Zfp747l1, Zfp764l1, Zfp764, Zfp688, Prr14, Srcap, 1700008J07Rik, Rnf40, Cfap119, Orai3, Setd1a, Stx4a, Gm21974, Vkorc1, Bckdk, Kat8, Fus, Zfp696, Rgs10, Tial1,
Gm32816, Bag3, Inpp5f, Gm43580, Sec23ip, Gm44672, Ate1, Nsmce4a, 2310057M21Rik, Pstk, Acadsb, Ikzf5, Chst15, Gm10584, Oat, Lhpp, Fam53b, Eef1akmt2, Zranb1, Dhx32, Fank1, Ptpre, 5830432E09Rik, Mki67, Mgmt,
9430038I01Rik, Glrx3, Ppp2r2d, Mapk1ip1, Lrrc27, Stk32c, Gm45328, Pwwp2b, Gm16201, Spef1l, Zfp511, Tubgcp2, Echs1, Mtg1, Or12j3, Sirt3, Psmd13, Pgghg, B4galnt4, Sigirr, Ptdss2, Rnh1, Hras, Lrrc56, Rassf7,
Phrf1, Taldo1, Gatd1, Slc25a22, Rplp2, Pnpla2, Cd151, Gm10575, Chid1, Ap2a2, Mob2, Dusp8, ENSMUSG00000109958, Ctsd, Mrpl23, Ascl2, Tssc4, Kcnq1ot1, Nap1l4, Cars1, ENSMUSG00000086828, Tnfrsf22, Tnfrsf23, Mrgpre, Dhcr7,
Ppfia1, Fadd, LTO1, Bc1, Insr, Pex11g, Mcoln1, Pnpla6, Xab2, Pet100, Stxbp2, Trappc5, Gm45231, Evi5l, Map2k7, Gm49320, Snapc2, Ctxn1, ENSMUSG00000087876, Timm44, Ccl25, Elavl1, Zfp958, Shcbp1, Efnb2,
ENSMUSG00000040467, Arglu1, Mir7654, 9530052E02Rik, Irs2, ENSMUSG00000096957, Rab20, Ing1, Ankrd10, Mir7238, Arhgef7, Tubgcp3, 4931415C17Rik, Atp11a, Mcf2l, Lamp1, Slc9d1, Dcun1d2, ENSMUSG00000107742, Cdc16, Upf3a, Coprs, Fbxo25, Tdrp, Gm16350,
Kbtbd11, ENSMUSG00000098322, Mcph1, Agpat5, Gm10060, Gm21769, Nek3, Smim19, Slc20a2, Polb, Ikbkb, Kat6a, Gm45555, Gpat4, ENSMUSG00000103925, Golga7, Gm45412, Tacc1, Letm2, ENSMUSG00000043794, Nsd3, Plpp5, Lsm1, Bag4, Ash2l,
Hgsnat, Rnf170, Hook3, Gm45692, Zfp703, Erlin2, Plpbp, ENSMUSG00000091154, Brf2, Gm45267, Rab11fip1, Rnf122, Mak16, Wrn, Purg, Ppp2cb, Gsr, Gtf2e2, ENSMUSG00000049476, Leprotl1, Saraf, Gm29243, ENSMUSG00000110015, Ppp1r3b, Gm45469,
Eri1, Gm38414, Lonrf1, Vps37a, Cnot7, Pcm1, Asah1, Frg1, Cyp4v3, Ufsp2, Cfap96, Snx25, Gm15634, Slc25a4, Casp3, Primpol, Irf2, Gm16675, Rwdd4a, Trappc11, Ing2, ENSMUSG00000074357, Cdkn2aip, E030037K01Rik, Dctd,
Aga, Neil3, Sap30, ENSMUSG00000110289, Mfap3l, ENSMUSG00000109930, Hpf1, Clcn3, ENSMUSG00000045746, Nek1, Sh3rf1, Cbr4, Msmo1, Klhl2, Tmem192, Gm45242, Tma16, Naf1, Ints10, Atp6v1b2, Slc18a1, Zfp930, Zfp781a, Gm10033, Zfp868,
Zfp964, Zfp869, Zfp866, Gm20422, Gmip, Pbx4, Ndufa13, Tssk6, Yjefn3, Gatad2a, Sugp1, Mau2, Borcs8, Rfxank, ENSMUSG00000079033, Tmem161a, Armc6, Sugp2, Cope, Ddx49, Crtc1, Rex1bd, Uba52, Kxd1, Isyna1,
Ssbp4, Gm45546, Pgpep1, Lsm4, Jund, ENSMUSG00000080058, Gm3336, Rab3a, Pik3r2, ENSMUSG00000100691, Mast3, Ccdc124, Rpl18a, Map1s, Myo9b, Haus8, Use1, Ankle1, Mrpl34, Dda1, Gtpbp3, Bst2, Pgls, Colgalt1, Unc13a,
Fcho1, Zfp617, Rab8a, Gm16091, Fam32a, Ap1m1, Klf2, Calr3, 1700030K09Rik, Cherp, Slc35e1, ENSMUSG00000097000, ENSMUSG00000093276, Sin3b, Large1, Hmox1, Mcm5, Prmt9, Tmem184c, Slc10a7, Rbmxl1, Lsm6, Mmaa, ENSMUSG00000097174, Smad1,
Otud4, Anapc10, Abce1, Smarca5, Usp38, Noazfp, Gm45449, Scoc, Tecr, Gm18001, Dnajb1, Ptger1, Pkn1, Ddx39a, Adgre5, Adgrl1, Prkaca, Mir8111, Rfx1, C330011M18Rik, Dcaf15, Brme1, Cc2d1a, Gm26887, Mir27a,
Mir24-2, Mir23a, Gm26532, Mir3074-2, Zswim4, D8Ertd738e, Mri1, Yju2b, Ier2, Nfix, Farsa, Syce2, ENSMUSG00000003812, Rnaseh2a, Prdx2, Thsd8, Junb, Hook2, Best2, Get3, Trir, Tnpo2, Fbxw9, A230103J11Rik, Dhps,
Wdr83, Wdr83os, Vps35, Orc6, 4921524J17Rik, 1700051O22Rik, Dnaja2, Siah1a, ENSMUSG00000074178, N4bp1, ENSMUSG00000098434, Heatr3, ENSMUSG00000055968, Mir7071, Tent4b, Adcy7, Brd7, Snx20, Rbl2, Rpgrip1l, Fto, Crnde, Amfr, Nudt21, Ogfod1,
Bbs2, Mt1, Nup93, Herpud1, Gm15890, Nlrc5, ENSMUSG00000097194, Psme3ip1, Rspry1, Arl2bp, Ciapin1, Coq9, Dok4, Ccdc102a, Adgrg1, Katnb1, Cfap20, Cnot1, 4930513N10Rik, Slc38a7, Got2, Tk2, Cklf, Dync1li2, ENSMUSG00000110630,
Nae1, Ca7, Pdp2, Ciao2b, Cbfb, Phaf1, B3gnt9, Tradd, Fbxl8, Matcap1, ENSMUSG00000110611, Tmem208, Fbxl9, Zdhhc1, Atp6v0d1, ENSMUSG00000104168, Ctcf, Gm5914, Pard6a, Acd, Enkd1, 4933405L10Rik, Tsnaxip1, Ranbp10, Cenpt,
Pskh1, Dpep2, Dus2, Ddx28, Nfatc3, Slc7a6, Slc7a6os, Prmt7, Tango6, Sntb2, Vps4a, Gm16208, Cog8, Nip7, Cyb5b, Nfat5, Nqo1, Wwp2, Txnl4b, Dhx38, Ist1, Atxn1l, Ap1g1, Phlpp2, Gm17344,
Cmtr2, Vac14, Cog4, Sf3b3, Fcsk, Ddx19a, Ddx19b, Aars1, Pdpr, ENSMUSG00000084808, Glg1, Mlkl, Wdr59, Znrf1, Zfp1, Tmem170, Gabarapl2, Adat1, Nudt7, 4933408N05Rik, Maf, Cdyl2, 1700030J22Rik, Gan, Cmip,
Hsbp1, Mlycd, Dnaaf1, Hsdl1, Taf1c, Meak7, Cotl1, Zdhhc7, A130014A01Rik, 6430548M08Rik, Mir7687, Gins2, ENSMUSG00000097773, Clmb, Mthfsd, Fbxo31, Map1lc3b, Klhdc4, ENSMUSG00000077421, ENSMUSG00000110631, ENSMUSG00000097812, Banp, Gm27011, Zc3h18, Cyba,
Snai3, Rnf166, Ctu2, Piezo1, Cdt1, Aprt, Cbfa2t3, Acsf3, Gm39271, Gm45894, Ankrd11, 2810013P06Rik, Spg7, Rpl13, ENSMUSG00000064450, Chmp1a, Spata33, Cdk10, Spata2l, Spire2, Tcf25, Drc4, Ccsap, Nup133, Gm45890,
Taf5l, Pgbd5, Cog2, Fam89a, Fsaf1, Gnpat, Egln1, Tsnax, Map10, Ntpcr, Coa6, Irf2bp2, ENSMUSG00000110498, Tomm20, Rbm34, Itgb1, Zfp1006, Gm10722, Gm11168, Gm10720, Gm10719, Gm10718, Gm10717, Gm17535, Gm10715,
Cwf19l2, Kbtbd3, Aasdhppt, Dync2h1, Dcun1d5, Birc2, Birc3, Cfap300, Cep126, Cep57, Fam76b, ENSMUSG00000111097, Mre11a, Ankrd49, Gpr83, Panx1, Med17, Bkgd, Taf1d, Gm24455, ENSMUSG00000077614, Gm24299, Mir7650, Smco4, Zfp317,
Zfp426, Zfp266, Zfp846, Fbxl12os, Gm48069, Fbxl12, Ubl5, Pin1, Shfl, Ppan, Gm50491, Eif3g, Dnmt1, S1pr2, Mrpl4, Icam4, Fdx2, Gm49373, Raver1, ENSMUSG00000086016, ENSMUSG00000111497, Tyk2, Cdc37, Pde4a, ENSMUSG00000097439,
Keap1, Atg4d, Ilf3, Qtrt1, Gm16853, Tmed1, Ldlr, ENSMUSG00000097155, Spc24, Dock6, Swsap1, Prkcsh, Odad3, Zfp653, Gm16845, Gm49318, Ecsit, Elof1, ENSMUSG00000111856, Acp5, Zfp809, Zfp599, Gm39307, Anln, Herpud2,
Gm29642, Eepd1, Acad8, Thyn1, Vps26b, Ncapd3, Zbtb44, ENSMUSG00000111673, Prdm10, 4930517E14Rik, Gm27201, Fli1, ENSMUSG00000099025, Srpra, Foxred1, Rpusd4, Sir2l1, Chek1, Stt3a, Gm26787, Fez1, Tmem218, Slc37a2, Gm48081, Ccdc15,
Gm48127, Gramd1b, Hspa8, Ubash3b, Sc5d, Tbcel, Arhgef12, Usp2, Nlrx1, Hinfp, Dpagt1, Hmbs, Vps11, Hyou1, ENSMUSG00000111088, Slc37a4, Gm26306, Cenatac, Gm47204, Cxcr5, Gm47231, Gm47232, Ddx6, Phldb1, Arcn1,
Ift46, Atp5mg, ENSMUSG00000111082, Ube4a, Cd3g, Jaml, Sidt2, Sik3, Zpr1, Rexo2, Gm5617, Rbm7, Usp28, Zw10, ENSMUSG00000105991, Pts, Gm47077, Pih1d2, Nkapd1, Dlat, Dixdc1, Fdxacb1, Cfap68, Alg9, Sik2,
Pou2af1, Arhgap20, Fdx1, Gm47957, Ddx10, Exph5, Poglut3, 4930550C14Rik, Npat, Atm, Acat1, Cul5, Gm16124, Rab39a, Dnaja4, Skic8, Ube2q2, Nrg4, Etfa, Isl2, Gm17226, Scaper, Gm7435, Rcn2, Hmg20a,
Peak1, Imp3, Snupn, Sin3a, Neil1, Prmt2ip, Ppcdc, Cox5a, Fam219b, ENSMUSG00000097445, Scamp2, Csk, Edc3, Clk3, Arid3b, Ubl7, Sema7a, Stoml1, 4930461G14Rik, Gm47271, Adpgk, Bbs4, Arih1, Celf6, Myo9a,
Senp8, Gm20275, Kif23, Glce, Mir5133, ENSMUSG00000111232, Pias1, Smad3, Smad6, Rpl4, Zwilch, Snapc5, Map2k1, Rab11a, Dennd4a, Ints14, Parp16, Clpx, Pdcd7, Kbtbd13, Mtfmt, Pclaf, Csnk1g1, Trip4, Ppib,
Usp3, Ca12, Aph1c, Gm17098, Lactb, Tpm1, Vps13c, Ice2, Gtf2a2, Rnf111, Sltm, Mindy2, Gm10642, Adam10, Polr2m, Tcf12, Nedd4, Gm44503, Dnaaf4, Ccpg1, Pierce2, Rab27a, Gm27186, Atosa, Arpp19,
Myo5a, Gnb5, ENSMUSG00000111348, Mapk6, 4933433G15Rik, Leo1, Elovl5, Fbxo9, Cilk1, Gsta4, Cgas, Mto1, Gm17324, Gm26377, Slc17a5, Cox7a2, Cdc50a, 4930429F24Rik, Irak1bp1, Phip, Ttk, Bckdhb, Gm36278, Rwdd2a, Cyb5r4,
Cep162, Snx14, Syncrip, Snhg5, Tmed3, Morf4l1, Tbc1d2b, Plscr1, Plscr2, Plod2, B430319G15Rik, Gm29395, Chst2, Gm37805, U2surp, Gm28424, Trpc1, Atr, 1700065D16Rik, C78334, Gk5, Tfdp2, Atp1b3, Gm50488, Rnf7,
ENSMUSG00000100522, Rasa2, ENSMUSG00000102097, Slc25a36, Nmnat3, Copb2, ENSMUSG00000051074, Pik3cb, Cep70, Gm38327, Armc8, Dbr1, Nck1, Stag1, Msl2, Ppp2r3a, Cep63, Anapc13, Rab6b, Srprb, Topbp1, Cdv3, Nphp3, Gm33054, Uba5,
Acad11, Dnajc13, Gm37563, Aste1, Nek11, Pik3r4, Wdr82, Ppm1m, Twf2, Poc1a, Dusp7, Rpl29, Abhd14b, Pcbp4, Gm28959, Parp3, Rrp9, Tex264, Rbm15b, Dock3, ENSMUSG00000092963, Mapkapk3, Cish, Nprl2, Cyb561d2,
Rassf1, ENSMUSG00000102300, Tusc2, Hyal3, Naa80, Ifrd2, Gm16343, ENSMUSG00000102324, Rbm5, Mon1a, Ip6k1, 4930535L15Rik, Gmppb, Dag1, Rhoa, Tcta, Gpx1, Gm37401, Usp4, Klhdc8b, Ccdc71, Usp19, Qars1, Impdh2, Ndufaf3,
ENSMUSG00000092915, ENSMUSG00000103103, Mir191, Wdr6, P4htm, Arih2, Slc25a20, Prkar2a, Slc26a6, Uqcrc1, Shisa5, ENSMUSG00000025646, Ccdc51, Tma7, Cdc25a, Smarcc1, Cspg5, Scap, Ptpn23, Kif9, Klhl18, Setd2, Ccdc12, Als2cl, Tmie,
Fam240a, Lrrfip2, Mlh1, Epm2aip1, Pdcd6ip, Clasp2, Ubp1, Fbxl2, 4930520O04Rik, Crtap, Glb1, Tmppe, Ccr4, Cnot10, Cmtm6, Tgfbr2, Gm33460, Ctdspl, Gm2415, Gm16295, Dlec1, Oxsr1, Acaa1a, Exog, 4930516B21Rik,
Wdr48, Gm2449, Csrnp1, ENSMUSG00000111639, Ccr8, Rpsa, Eif1b, D830035M03Rik, Rpl14, Ulk4, ENSMUSG00000110863, Trak1, Vipr1, Lyzl4, Ss18l2, Nktr, Higd1a, ENSMUSG00000111079, Snrk, Ano10, Abhd5, Zkscan7, 1110059G10Rik, Kif15, Tmem42,
Gm9856, Gm49323, Exosc7, Zdhhc3, Limd1, Sacm1l, Lztfl1, Cxcr6, Fyco1, ENSMUSG00000110834, 2010315B03Rik, Usp27x, Gm14379, Ppp1r3f, Ccdc22, Gm36995, Gpkow, Praf2, Tfe3, Otud5, Pim2, Slc35a2, Pqbp1, Timm17b, Suv39h1,
Was, Gm6787, Wdr13, Rbm3, Rbm3os, Ftsj1, Bcor, Atp6ap2, 1810030O07Rik, Med14, Gm14634, 5730405O15Rik, Ddx3x, ENSMUSG00000093217, Fundc1, Kdm6a, Rp2, Jade3, Uba1, Cdk16, Usp11, Araf, Syn1, Uxt, A230072C01Rik,
Zfp182, Wdr44, Dock11, Lonrf3, Pgrmc1, Steep1, Ube2a, Nkrf, Upf3b, Ndufa1, Rnf113a1, Zbtb33, Lamp2, Cul4b, Mcts1, C1galt1c1, Thoc2, Xiap, Stag2, Gm37564, Sash3, Zdhhc9, Utp14a, Elf4, Aifm1,
Zfp280c, Slc25a14, Phf6, Hprt1, Pabir2, Mospd1, Rtl8b, Htatsf1, ENSMUSG00000085808, Rbmx, Fmr1, ENSMUSG00000098736, Ids, Eola1, Mtm1, Mtmr1, Hmgb3, Vma21, Cetn2, Nsdhl, F8a, Haus7, Bcap31, Abcd1, Idh3g,
Ssr4, Naa10, Irak1, Mir718, Mir5132, Mecp2, Flna, Emd, Rpl10, Tafazzin, Dnase1l1, Fam50a, ENSMUSG00000015290, Slc10a3, Ikbkg, Fam3a, Dkc1, F8, Fundc2, Mtcp1, Brcc3, Cmc4, Vbp1, Prrg1, Gk,
Pola1, Eif2s3x, Fam90a1b, Apoo, Arhgef9, Amer1, Zc4h2, Las1l, Yipf6, Efnb1, Igbp1, Pdzd11, Kif4, Snx12, Foxo4, Il2rg, ENSMUSG00000092463, Taf1, Ogt, Pin4, Ercc6l, Ftx, Pbdc1, Atrx, Atp7a,
Pgk1, Chmp1b2, Tent5d, Brwd3, 2810403D21Rik, Hmgn5, Sh3bgrl, Apool, Chm, Diaph2, Cenpi, Timm8a1, Gla, Hnrnph2, Gprasp1, Armcx5, Tceal9, Morf4l2, Slc25a53, Tbc1d8b, Tsc22d3, Psmd10, Atg4a, Tmem164, Alg13,
Vcf2, Apex2, Maged2, Gnl3l, Tsr2, Phf8, Huwe1, Hsd17b10, Ribc1, Smc1a, Tspyl2, Rragb, Sat1, Acot9, Prdx4, Sms, Eif1ax, Pdha1, Cdkl5, Rbbp7, Syap1, Ap1s2, Siah1b, Piga, Fancb,
Mospd2, Gemin8, Ofd1, Trappc2, Tceanc, Gm1720, Gm15232, Tmsb4x, Hccs, Gm15246, Eif2s3y, Uty, Ddx3y
